ZBTB26 (zinc finger and BTB domain containing 26) (part 2 of 5)
Homo sapiens, GTRD 20.06

Method: at least one ChIP-seq meta-cluster of the factor in the promoter, -1000 to +100 bp from the transcription start site

Bound genes, continued:
CTF1, CTH, CTHRC1, CTIF, CTNNA1, CTNNA1-AS1, CTNNA2, CTNNB1, CTNNBIP1, CTNNBL1, CTNND1, CTNND2, CTNS, CTPS1, CTPS2, CTR9, CTSA, CTSB, CTSC, CTSD, CTSH, CTSV, CTTN, CTTNBP2, CTU1,
CTU2, CTXN1, CTXN2, CTXND1, CUEDC1, CUEDC2, CUL1, CUL3, CUL4A, CUL4B, CUL5, CUL7, CUL9, CUTA, CUTC, CUX1, CUX2, CUZD1, CWC25, CWC27, CWF19L1, CXADR, CXCL12, CXCL16, CXCL2,
CXCL3, CXCL6, CXCR4, CXorf38, CXorf58, CXXC1, CXXC4, CXXC5, CXXC5-AS1, CYB561A3, CYB561D1, CYB561D2, CYB5A, CYB5D1, CYB5D2, CYB5R1, CYB5R3, CYB5R4, CYB5R5, CYBA, CYBC1, CYBRD1, CYC1, CYCS, CYFIP1,
CYFIP2, CYGB, CYLD, CYP19A1, CYP1A1, CYP1B1, CYP20A1, CYP24A1, CYP26A1, CYP26B1, CYP27B1, CYP27C1, CYP2A6, CYP2E1, CYP2R1, CYP2U1, CYP39A1, CYP46A1, CYP4B1, CYP4F22, CYP4V2, CYP51A1, CYP51A1-AS1, CYP8B1, CYREN,
CYRIB, CYSRT1, CYSTM1, CYTH1, CZIB, CZIB-DT, D2HGDH, DAAM1, DAAM2, DAB1, DAB2, DAB2IP, DACH1, DACT1, DAG1, DAGLA, DAGLB, DALRD3, DANCR, DAO, DAP, DAP-DT, DAP3, DAPK1, DAPK2,
DARS1, DAXX, DAZAP1, DBF4, DBF4B, DBI, DBIL5P, DBN1, DBNDD1, DBNDD2, DBNL, DBP, DBX2, DCAF1, DCAF11, DCAF12, DCAF13, DCAF15, DCAF17, DCAF5, DCAF6, DCAF7, DCAF8, DCAKD, DCBLD1,
DCBLD2, DCDC1, DCDC2, DCHS1, DCHS2, DCK, DCLK1, DCLK2, DCLK3, DCLRE1A, DCLRE1B, DCLRE1C, DCP1A, DCP1B, DCPH1, DCTD, DCTN2, DCTN5, DCTPP1, DCUN1D1, DCUN1D2, DCUN1D3, DCUN1D4, DCXR, DCXR-DT,
DDAH1, DDAH2, DDB1, DDC, DDHD1, DDHD1-DT, DDHD2, DDI2, DDIAS, DDIT4, DDN, DDOST, DDR1, DDRGK1, DDX1, DDX10, DDX11, DDX11-AS1, DDX11L10, DDX11L5, DDX17, DDX18, DDX19A, DDX19A-DT, DDX19B,
DDX21, DDX23, DDX24, DDX25, DDX31, DDX39A, DDX39B, DDX39B-AS1, DDX3X, DDX41, DDX42, DDX46, DDX47, DDX49, DDX5, DDX50, DDX51, DDX52, DDX54, DDX55, DDX56, DDX59, DDX59-AS1, DDX6, DDX60L,
DEAF1, DECR2, DEDD, DEDD2, DEF6, DEF8, DEGS1, DEGS2, DEK, DELE1, DENND10, DENND11, DENND1A, DENND1B, DENND2A, DENND2B, DENND2C, DENND3, DENND3-AS1, DENND4A, DENND4B, DENND4C, DENND5A, DENND5B, DENND5B-AS1,
DENND6A, DENND6A-DT, DENND6B, DENR, DEPDC1, DEPDC1B, DEPDC4, DEPDC5, DEPDC7, DERA, DERL2, DERL3, DESI1, DESI2, DET1, DEXI, DFFA, DFFB, DGAT1, DGAT2, DGAT2-DT, DGCR2, DGCR6L, DGCR8, DGKA,
DGKD, DGKE, DGKG, DGKH, DGKI, DGKK, DGKQ, DGKZ, DGLUCY, DHCR24, DHCR7, DHCR7-DT, DHDDS, DHFR, DHFR2, DHH-AS1, DHODH, DHPS, DHRS1, DHRS11, DHRS12, DHRS13, DHRS3, DHRS4, DHRS4-AS1,
DHRS4L1, DHRS7, DHX15, DHX29, DHX30, DHX32, DHX33, DHX35, DHX37, DHX38, DHX40, DHX57, DHX58, DHX8, DHX9, DIABLO, DIAPH1, DIAPH3, DICER1, DICER1-AS1, DIDO1, DIMT1, DIP2A, DIP2B, DIPK1A,
DIPK1B, DIPK2A, DIRAS2, DIRC3, DIS3, DIS3L, DIS3L-AS1, DIS3L2, DISC1, DISP2, DISP3, DIXDC1, DKC1, DKK1, DKK3, DKKL1, DLAT, DLC1, DLD, DLEU2, DLG1, DLG3, DLG4, DLG5, DLGAP1,
DLGAP2, DLGAP4, DLGAP4-AS1, DLK2, DLL1, DLL4, DLST, DLX1, DLX2, DLX2-DT, DLX6, DMAC2, DMAC2L, DMAP1, DMC1, DMD, DMGDH, DMRT3, DMRTA1, DMTF1, DMTF1-AS1, DMTN, DMWD, DMXL1, DMXL2,
DNA2, DNAAF1, DNAAF11, DNAAF19, DNAAF5, DNAAF8, DNAAF9, DNAH11, DNAH14, DNAH2, DNAH7, DNAI1, DNAI4, DNAI7, DNAJA1, DNAJA2, DNAJA2-DT, DNAJA3, DNAJB1, DNAJB11, DNAJB12, DNAJB14, DNAJB2, DNAJB4, DNAJB5,
DNAJB5-DT, DNAJB6, DNAJB9, DNAJC1, DNAJC10, DNAJC11, DNAJC13, DNAJC14, DNAJC16, DNAJC17, DNAJC18, DNAJC19, DNAJC2, DNAJC21, DNAJC22, DNAJC24, DNAJC25, DNAJC25-GNG10, DNAJC27, DNAJC27-AS1, DNAJC28, DNAJC3, DNAJC3-DT, DNAJC4, DNAJC5,
DNAJC6, DNAJC9, DNAJC9-AS1, DNAL1, DNASE1, DNASE1L1, DNER, DNLZ, DNM1, DNM1L, DNM2, DNM3, DNMBP, DNMT1, DNMT3A, DNPEP, DNPEP-AS1, DNPH1, DNTTIP1, DNTTIP2, DOC2A, DOCK1, DOCK10, DOCK3, DOCK4,
DOCK5, DOCK6, DOCK7, DOCK7-DT, DOCK8, DOCK9, DOK1, DOK4, DOK6, DOLK, DOLPP1, DONSON, DOP1A, DOP1B, DORIP1, DOT1L, DPAGT1, DPCD, DPF1, DPF2, DPF3, DPH3, DPH5, DPH6, DPH6-DT,
DPH7, DPP10, DPP3, DPP4, DPP8, DPP9, DPY19L1, DPY19L2, DPY19L2P1, DPY19L2P2, DPY19L2P3, DPY19L2P4, DPY19L3, DPY19L3-DT, DPY19L4, DPY30, DPYD, DPYSL2, DPYSL3, DPYSL4, DPYSL5, DR1, DRAM1, DRAM2, DRAP1,
DRAXIN, DRC1, DRC10, DRC3, DRC4, DRC5, DRC8, DRD1, DRD3, DRG1, DRG2, DROSHA, DSC2, DSC3, DSCAM, DSCAML1, DSCC1, DSCR9, DSE, DSEL-AS1, DSN1, DSP, DSP-AS1, DST, DSTN,
DSTYK, DTD1, DTD2, DTNA, DTNB, DTNBP1, DTWD1, DTWD2, DTX3L, DTX4, DTYMK, DUBR, DUS1L, DUS2, DUS3L, DUS4L, DUSP1, DUSP10, DUSP14, DUSP15, DUSP16, DUSP18, DUSP19, DUSP22, DUSP26,
DUSP28, DUSP3, DUSP4, DUSP5, DUSP6, DUSP7, DUSP8, DUSP9, DUT, DUT-AS1, DVL1, DVL2, DVL3, DXO, DYM, DYNC1H1, DYNC1I1, DYNC1I2, DYNC1LI1, DYNC1LI2, DYNC2H1, DYNC2I1, DYNC2I2, DYNC2LI1, DYNLL1,
DYNLL2-DT, DYNLRB1, DYNLRB2, DYNLT2, DYNLT2B, DYNLT3, DYRK1A, DYRK2, DYRK3, DYRK3-AS1, DYRK4, DYSF, DZIP1, E2F1, E2F2, E2F3, E2F5, E2F6, E2F7, E2F8, E4F1, EAF1, EAF2, EAPP, EARS2,
EBAG9, EBF1, EBF2, EBF3, EBF4, EBLN3P, EBNA1BP2, EBP, EBPL, ECE1, ECE2, ECH1, ECHDC1, ECHDC2, ECHS1, ECI1, ECI2, ECI2-DT, ECPAS, ECSIT, EDARADD, EDC4, EDDM13, EDEM1, EDEM2,
EDEM3, EDF1, EDIL3, EDIL3-DT, EEA1, EED, EEF1A1, EEF1A1P23, EEF1A2, EEF1AKMT1, EEF1AKMT2, EEF1B2, EEF1D, EEF1E1, EEF1G, EEF2K, EEFSEC, EEIG1, EEIG2, EEPD1, EFCAB10, EFCAB13, EFCAB5, EFCAB6, EFCAB6-DT,
EFCAB7, EFEMP1, EFEMP2, EFHC1, EFHD1, EFHD2, EFL1, EFNA1, EFNA3, EFNA4, EFNA4-EFNA3, EFNB1, EFNB2, EFNB3, EFR3A, EFR3B, EFTUD2, EGFLAM, EGFR, EGLN1, EGLN2, EGLN3, EGR1, EGR2, EHBP1,
EHBP1-AS1, EHBP1L1, EHD1, EHD3, EHD4, EHHADH, EHMT1, EHMT2, EI24, EID1, EID2B, EID3, EIF1AD, EIF1AX, EIF1B, EIF2A, EIF2AK1, EIF2AK2, EIF2AK3-DT, EIF2AK4, EIF2B1, EIF2B2, EIF2B3, EIF2B4, EIF2B5,
EIF2D, EIF2S1, EIF2S2, EIF2S3, EIF3A, EIF3B, EIF3D, EIF3E, EIF3F, EIF3G, EIF3H, EIF3J, EIF3J-DT, EIF3K, EIF3L, EIF3M, EIF4A1, EIF4A2, EIF4A3, EIF4B, EIF4E1B, EIF4E2, EIF4E3, EIF4EBP1, EIF4EBP2,
EIF4ENIF1, EIF4G1, EIF4G2, EIF4G3, EIF4H, EIF5, EIF5A, EIF5A2, EIF5B, EIF6, EIPR1, ELAC1, ELAC2, ELAVL1, ELAVL2, ELAVL3, ELF1, ELF2, ELFN2, ELK1, ELK3, ELL, ELMO1, ELMO2, ELMOD1,
ELMOD2, ELMOD3, ELN, ELOA, ELOA-AS1, ELOB, ELOC, ELOVL1, ELOVL2, ELOVL2-AS1, ELOVL4, ELOVL5, ELOVL6, ELOVL7, ELP1, ELP2, ELP3, ELP4, ELP5, ELP6, EMBP1, EMC1, EMC1-AS1, EMC10, EMC2,
EMC3, EMC4, EMC6, EMC7, EMC8, EMC9, EMD, EME1, EME2, EMG1, EMG1-1, EMID1, EMILIN2, EMILIN3, EML1, EML2, EML4, EML5, EML6, EMP2, EMP3, EMX1, EMX2, EMX2OS, EN1,
EN2, EN2-DT, ENAH, ENC1, ENDOD1, ENDOG, ENDOV, ENGASE, ENKD1, ENKUR, ENO1, ENO1-AS1, ENO2, ENO3, ENOPH1, ENOX1, ENOX2, ENPP1, ENPP3, ENPP5, ENSG00000004866, ENSG00000063587, ENSG00000064489, ENSG00000100101, ENSG00000105793,
ENSG00000105889, ENSG00000111671, ENSG00000111850, ENSG00000112541, ENSG00000115239, ENSG00000119812, ENSG00000120709, ENSG00000124224, ENSG00000124593, ENSG00000137843, ENSG00000139323, ENSG00000141858, ENSG00000141979, ENSG00000144455, ENSG00000144785, ENSG00000145391, ENSG00000145979, ENSG00000148362, ENSG00000149557, ENSG00000151067, ENSG00000151327, ENSG00000152926, ENSG00000154874, ENSG00000156273, ENSG00000158169,
ENSG00000158747, ENSG00000159216, ENSG00000159239, ENSG00000159247, ENSG00000159712, ENSG00000163156, ENSG00000163602, ENSG00000164053, ENSG00000164616, ENSG00000165121, ENSG00000167774, ENSG00000167807, ENSG00000168852, ENSG00000169093, ENSG00000170919, ENSG00000171570, ENSG00000172014, ENSG00000173366, ENSG00000174840, ENSG00000175170, ENSG00000175741, ENSG00000176124, ENSG00000176222, ENSG00000176700, ENSG00000176933,
ENSG00000177822, ENSG00000178081, ENSG00000178636, ENSG00000178882, ENSG00000180071, ENSG00000180385, ENSG00000181135, ENSG00000181222, ENSG00000182057, ENSG00000182621, ENSG00000184220, ENSG00000186184, ENSG00000186301, ENSG00000186854, ENSG00000188002, ENSG00000188223, ENSG00000196096, ENSG00000196295, ENSG00000196605, ENSG00000196741, ENSG00000196826, ENSG00000196951, ENSG00000197182, ENSG00000197536, ENSG00000197670,
ENSG00000197912, ENSG00000197943, ENSG00000198948, ENSG00000200084, ENSG00000203321, ENSG00000203441, ENSG00000203497, ENSG00000203546, ENSG00000203706, ENSG00000203709, ENSG00000203761, ENSG00000203804, ENSG00000204055, ENSG00000204060, ENSG00000204121, ENSG00000204685, ENSG00000204860, ENSG00000205534, ENSG00000205794, ENSG00000206120, ENSG00000206145, ENSG00000206417, ENSG00000206828, ENSG00000212127, ENSG00000213128,
ENSG00000213160, ENSG00000213204, ENSG00000213888, ENSG00000213904, ENSG00000214265, ENSG00000214347, ENSG00000214369, ENSG00000214559, ENSG00000214646, ENSG00000214826, ENSG00000214900, ENSG00000214999, ENSG00000215154, ENSG00000215156, ENSG00000215158, ENSG00000215177, ENSG00000215464, ENSG00000215483, ENSG00000215790, ENSG00000215838, ENSG00000215878, ENSG00000216331, ENSG00000216775, ENSG00000217372, ENSG00000217801,
ENSG00000218586, ENSG00000218617, ENSG00000219797, ENSG00000220412, ENSG00000220804, ENSG00000221990, ENSG00000222439, ENSG00000223349, ENSG00000223398, ENSG00000223473, ENSG00000223475, ENSG00000223478, ENSG00000223495, ENSG00000223508, ENSG00000223509, ENSG00000223612, ENSG00000223635, ENSG00000223653, ENSG00000223734, ENSG00000223745, ENSG00000223768, ENSG00000223791, ENSG00000223797, ENSG00000223799, ENSG00000223804,
ENSG00000223813, ENSG00000223935, ENSG00000223982, ENSG00000224032, ENSG00000224040, ENSG00000224043, ENSG00000224086, ENSG00000224157, ENSG00000224167, ENSG00000224311, ENSG00000224358, ENSG00000224418, ENSG00000224441, ENSG00000224505, ENSG00000224579, ENSG00000224647, ENSG00000224680, ENSG00000224897, ENSG00000225039, ENSG00000225138, ENSG00000225173, ENSG00000225205, ENSG00000225264, ENSG00000225398, ENSG00000225407,
ENSG00000225422, ENSG00000225442, ENSG00000225446, ENSG00000225511, ENSG00000225640, ENSG00000225675, ENSG00000225727, ENSG00000225806, ENSG00000225850, ENSG00000225880, ENSG00000225935, ENSG00000225938, ENSG00000225969, ENSG00000225975, ENSG00000225978, ENSG00000225979, ENSG00000225981, ENSG00000226054, ENSG00000226142, ENSG00000226200, ENSG00000226239, ENSG00000226242, ENSG00000226355, ENSG00000226386, ENSG00000226419,
ENSG00000226435, ENSG00000226478, ENSG00000226747, ENSG00000226803, ENSG00000226819, ENSG00000226856, ENSG00000226864, ENSG00000226886, ENSG00000226944, ENSG00000226954, ENSG00000226964, ENSG00000227014, ENSG00000227036, ENSG00000227038, ENSG00000227110, ENSG00000227141, ENSG00000227195, ENSG00000227236, ENSG00000227262, ENSG00000227383, ENSG00000227398, ENSG00000227438, ENSG00000227492, ENSG00000227540, ENSG00000227543,
ENSG00000227589, ENSG00000227775, ENSG00000227790, ENSG00000227799, ENSG00000227803, ENSG00000227817, ENSG00000227946, ENSG00000227959, ENSG00000228015, ENSG00000228043, ENSG00000228175, ENSG00000228201, ENSG00000228265, ENSG00000228274, ENSG00000228288, ENSG00000228293, ENSG00000228322, ENSG00000228323, ENSG00000228327, ENSG00000228350, ENSG00000228393, ENSG00000228432, ENSG00000228485, ENSG00000228506, ENSG00000228616,
ENSG00000228620, ENSG00000228624, ENSG00000228737, ENSG00000228782, ENSG00000228791, ENSG00000228801, ENSG00000228835, ENSG00000228903, ENSG00000228933, ENSG00000228956, ENSG00000229068, ENSG00000229143, ENSG00000229204, ENSG00000229388, ENSG00000229498, ENSG00000229539, ENSG00000229582, ENSG00000229590, ENSG00000229666, ENSG00000229715, ENSG00000229766, ENSG00000229782, ENSG00000229862, ENSG00000229931, ENSG00000229970,
ENSG00000230021, ENSG00000230084, ENSG00000230091, ENSG00000230124, ENSG00000230185, ENSG00000230201, ENSG00000230216, ENSG00000230337, ENSG00000230530, ENSG00000230558, ENSG00000230612, ENSG00000230641, ENSG00000230647, ENSG00000230658, ENSG00000230695, ENSG00000230710, ENSG00000230910, ENSG00000230952, ENSG00000230955, ENSG00000230992, ENSG00000231160, ENSG00000231170, ENSG00000231188, ENSG00000231294, ENSG00000231566,
ENSG00000231584, ENSG00000231793, ENSG00000231808, ENSG00000231856, ENSG00000231881, ENSG00000231909, ENSG00000231920, ENSG00000231933, ENSG00000232065, ENSG00000232098, ENSG00000232104, ENSG00000232298, ENSG00000232445, ENSG00000232480, ENSG00000232504, ENSG00000232912, ENSG00000233038, ENSG00000233044, ENSG00000233058, ENSG00000233170, ENSG00000233203, ENSG00000233225, ENSG00000233246, ENSG00000233255, ENSG00000233396,
ENSG00000233483, ENSG00000233547, ENSG00000233639, ENSG00000233723, ENSG00000233780, ENSG00000233797, ENSG00000233806, ENSG00000233825, ENSG00000233871, ENSG00000234115, ENSG00000234233, ENSG00000234311, ENSG00000234336, ENSG00000234350, ENSG00000234419, ENSG00000234494, ENSG00000234509, ENSG00000234636, ENSG00000234685, ENSG00000234688, ENSG00000234695, ENSG00000234775, ENSG00000235010, ENSG00000235013, ENSG00000235021,
ENSG00000235042, ENSG00000235084, ENSG00000235151, ENSG00000235159, ENSG00000235189, ENSG00000235214, ENSG00000235501, ENSG00000235663, ENSG00000235689, ENSG00000235910, ENSG00000236021, ENSG00000236153, ENSG00000236200, ENSG00000236269, ENSG00000236352, ENSG00000236514, ENSG00000236519, ENSG00000236527, ENSG00000236617, ENSG00000236677, ENSG00000236751, ENSG00000236894, ENSG00000237004, ENSG00000237021, ENSG00000237027,
ENSG00000237054, ENSG00000237107, ENSG00000237126, ENSG00000237166, ENSG00000237276, ENSG00000237301, ENSG00000237436, ENSG00000237494, ENSG00000237517, ENSG00000237601, ENSG00000237753, ENSG00000237786, ENSG00000237846, ENSG00000237854, ENSG00000237863, ENSG00000237879, ENSG00000237945, ENSG00000238045, ENSG00000238058, ENSG00000238085, ENSG00000238123, ENSG00000238166, ENSG00000238287, ENSG00000238290, ENSG00000239238,
ENSG00000239445, ENSG00000239523, ENSG00000239569, ENSG00000239911, ENSG00000239969, ENSG00000239985, ENSG00000240063, ENSG00000240429, ENSG00000240524, ENSG00000240790, ENSG00000240875, ENSG00000241990, ENSG00000242073, ENSG00000242242, ENSG00000242337, ENSG00000242759, ENSG00000242797, ENSG00000243024, ENSG00000243479, ENSG00000243501, ENSG00000243694, ENSG00000243766, ENSG00000244036, ENSG00000244239, ENSG00000244300,
ENSG00000244513, ENSG00000244560, ENSG00000244573, ENSG00000244619, ENSG00000244627, ENSG00000244649, ENSG00000244879, ENSG00000245059, ENSG00000245112, ENSG00000245281, ENSG00000245322, ENSG00000245526, ENSG00000245552, ENSG00000245694, ENSG00000245750, ENSG00000245904, ENSG00000245910, ENSG00000245958, ENSG00000246095, ENSG00000246250, ENSG00000246323, ENSG00000246560, ENSG00000246596, ENSG00000246877, ENSG00000246889,
ENSG00000247199, ENSG00000247317, ENSG00000247324, ENSG00000247570, ENSG00000247735, ENSG00000247844, ENSG00000248092, ENSG00000248121, ENSG00000248227, ENSG00000248275, ENSG00000248334, ENSG00000248461, ENSG00000248503, ENSG00000248587, ENSG00000248668, ENSG00000248861, ENSG00000248925, ENSG00000249069, ENSG00000249085, ENSG00000249141, ENSG00000249240, ENSG00000249249, ENSG00000249330, ENSG00000249363, ENSG00000249421,
ENSG00000249494, ENSG00000249539, ENSG00000249540, ENSG00000249572, ENSG00000249599, ENSG00000249650, ENSG00000249673, ENSG00000249679, ENSG00000249738, ENSG00000249740, ENSG00000249743, ENSG00000249763, ENSG00000249776, ENSG00000249846, ENSG00000249898, ENSG00000250039, ENSG00000250061, ENSG00000250159, ENSG00000250222, ENSG00000250264, ENSG00000250282, ENSG00000250299, ENSG00000250339, ENSG00000250349, ENSG00000250362,
ENSG00000250385, ENSG00000250519, ENSG00000250600, ENSG00000250622, ENSG00000250634, ENSG00000250644, ENSG00000250900, ENSG00000250938, ENSG00000250979, ENSG00000251015, ENSG00000251079, ENSG00000251131, ENSG00000251151, ENSG00000251161, ENSG00000251209, ENSG00000251396, ENSG00000251405, ENSG00000251445, ENSG00000251450, ENSG00000251508, ENSG00000251569, ENSG00000251604, ENSG00000251670, ENSG00000251685, ENSG00000252139,
ENSG00000252211, ENSG00000253133, ENSG00000253227, ENSG00000253320, ENSG00000253390, ENSG00000253395, ENSG00000253477, ENSG00000253535, ENSG00000253549, ENSG00000253552, ENSG00000253553, ENSG00000253582, ENSG00000253603, ENSG00000253615, ENSG00000253618, ENSG00000253633, ENSG00000253653, ENSG00000253669, ENSG00000253695, ENSG00000253720, ENSG00000253819, ENSG00000253882, ENSG00000254027, ENSG00000254195, ENSG00000254271,
ENSG00000254275, ENSG00000254333, ENSG00000254348, ENSG00000254363, ENSG00000254483, ENSG00000254553, ENSG00000254610, ENSG00000254635, ENSG00000254670, ENSG00000254678, ENSG00000254692, ENSG00000254732, ENSG00000254762, ENSG00000254779, ENSG00000254791, ENSG00000254854, ENSG00000254860, ENSG00000254929, ENSG00000255045, ENSG00000255054, ENSG00000255073, ENSG00000255104, ENSG00000255121, ENSG00000255136, ENSG00000255145,
ENSG00000255198, ENSG00000255236, ENSG00000255254, ENSG00000255267, ENSG00000255292, ENSG00000255432, ENSG00000255439, ENSG00000255507, ENSG00000255508, ENSG00000255513, ENSG00000255517, ENSG00000255568, ENSG00000255663, ENSG00000255819, ENSG00000255835, ENSG00000255864, ENSG00000255872, ENSG00000255921, ENSG00000255966, ENSG00000255992, ENSG00000256028, ENSG00000256030, ENSG00000256073, ENSG00000256155, ENSG00000256248,
ENSG00000256377, ENSG00000256407, ENSG00000256500, ENSG00000256566, ENSG00000256591, ENSG00000256594, ENSG00000256632, ENSG00000256717, ENSG00000256825, ENSG00000256861, ENSG00000256950, ENSG00000256966, ENSG00000257052, ENSG00000257126, ENSG00000257135, ENSG00000257155, ENSG00000257252, ENSG00000257303, ENSG00000257319, ENSG00000257327, ENSG00000257433, ENSG00000257520, ENSG00000257545, ENSG00000257718, ENSG00000257800,
ENSG00000257808, ENSG00000257818, ENSG00000257839, ENSG00000258017, ENSG00000258044, ENSG00000258048, ENSG00000258072, ENSG00000258101, ENSG00000258104, ENSG00000258186, ENSG00000258256, ENSG00000258285, ENSG00000258300, ENSG00000258311, ENSG00000258384, ENSG00000258457, ENSG00000258507, ENSG00000258529, ENSG00000258539, ENSG00000258568, ENSG00000258633, ENSG00000258653, ENSG00000258655, ENSG00000258674, ENSG00000258677,
ENSG00000258728, ENSG00000258748, ENSG00000258777, ENSG00000258790, ENSG00000258864, ENSG00000258924, ENSG00000258957, ENSG00000258982, ENSG00000259059, ENSG00000259060, ENSG00000259066, ENSG00000259115, ENSG00000259121, ENSG00000259132, ENSG00000259164, ENSG00000259171, ENSG00000259215, ENSG00000259235, ENSG00000259251, ENSG00000259319, ENSG00000259347, ENSG00000259349, ENSG00000259363, ENSG00000259404, ENSG00000259409,
ENSG00000259424, ENSG00000259441, ENSG00000259522, ENSG00000259577, ENSG00000259595, ENSG00000259609, ENSG00000259685, ENSG00000259687, ENSG00000259699, ENSG00000259738, ENSG00000259784, ENSG00000259788, ENSG00000259826, ENSG00000259843, ENSG00000259863, ENSG00000259867, ENSG00000259900, ENSG00000259943, ENSG00000259984, ENSG00000260000, ENSG00000260007, ENSG00000260018, ENSG00000260057, ENSG00000260081, ENSG00000260093,
ENSG00000260148, ENSG00000260170, ENSG00000260173, ENSG00000260209, ENSG00000260213, ENSG00000260219, ENSG00000260233, ENSG00000260281, ENSG00000260282, ENSG00000260285, ENSG00000260342, ENSG00000260352, ENSG00000260375, ENSG00000260404, ENSG00000260430, ENSG00000260443, ENSG00000260475, ENSG00000260493, ENSG00000260498, ENSG00000260519, ENSG00000260526, ENSG00000260537, ENSG00000260565, ENSG00000260608, ENSG00000260641,
ENSG00000260657, ENSG00000260669, ENSG00000260714, ENSG00000260729, ENSG00000260735, ENSG00000260742, ENSG00000260774, ENSG00000260778, ENSG00000260806, ENSG00000260874, ENSG00000260905, ENSG00000260927, ENSG00000260992, ENSG00000261029, ENSG00000261047, ENSG00000261067, ENSG00000261071, ENSG00000261147, ENSG00000261202, ENSG00000261348, ENSG00000261420, ENSG00000261423, ENSG00000261427, ENSG00000261431, ENSG00000261439,
ENSG00000261459, ENSG00000261485, ENSG00000261514, ENSG00000261553, ENSG00000261575, ENSG00000261595, ENSG00000261717, ENSG00000261804, ENSG00000261832, ENSG00000261884, ENSG00000261886, ENSG00000262099, ENSG00000262304, ENSG00000262481, ENSG00000262583, ENSG00000262660, ENSG00000262728, ENSG00000262879, ENSG00000263020, ENSG00000263063, ENSG00000263212, ENSG00000263293, ENSG00000263307, ENSG00000263627, ENSG00000263809,
ENSG00000263884, ENSG00000263917, ENSG00000263934, ENSG00000263963, ENSG00000264070, ENSG00000264148, ENSG00000264187, ENSG00000264193, ENSG00000264300, ENSG00000264404, ENSG00000264488, ENSG00000264527, ENSG00000264538, ENSG00000264545, ENSG00000264589, ENSG00000264668, ENSG00000265008, ENSG00000265028, ENSG00000265179, ENSG00000265257, ENSG00000265758, ENSG00000265794, ENSG00000265818, ENSG00000265888, ENSG00000266013,
ENSG00000266149, ENSG00000266441, ENSG00000266473, ENSG00000266575, ENSG00000266824, ENSG00000266865, ENSG00000266904, ENSG00000266929, ENSG00000266955, ENSG00000266969, ENSG00000267001, ENSG00000267002, ENSG00000267036, ENSG00000267059, ENSG00000267120, ENSG00000267121, ENSG00000267140, ENSG00000267174, ENSG00000267188, ENSG00000267191, ENSG00000267228, ENSG00000267239, ENSG00000267261, ENSG00000267278, ENSG00000267280,
ENSG00000267299, ENSG00000267314, ENSG00000267322, ENSG00000267334, ENSG00000267340, ENSG00000267348, ENSG00000267395, ENSG00000267416, ENSG00000267475, ENSG00000267477, ENSG00000267518, ENSG00000267530, ENSG00000267552, ENSG00000267598, ENSG00000267618, ENSG00000267642, ENSG00000267676, ENSG00000267699, ENSG00000267737, ENSG00000267740, ENSG00000267750, ENSG00000267751, ENSG00000267778, ENSG00000267852, ENSG00000267905,
ENSG00000267986, ENSG00000268061, ENSG00000268107, ENSG00000268133, ENSG00000268173, ENSG00000268186, ENSG00000268230, ENSG00000268364, ENSG00000268400, ENSG00000268744, ENSG00000268750, ENSG00000268790, ENSG00000268858, ENSG00000268870, ENSG00000269038, ENSG00000269054, ENSG00000269095, ENSG00000269139, ENSG00000269145, ENSG00000269153, ENSG00000269188, ENSG00000269303, ENSG00000269307, ENSG00000269388, ENSG00000269403,
ENSG00000269476, ENSG00000269533, ENSG00000269646, ENSG00000269749, ENSG00000269755, ENSG00000269800, ENSG00000269859, ENSG00000269961, ENSG00000270008, ENSG00000270090, ENSG00000270136, ENSG00000270177, ENSG00000270244, ENSG00000270299, ENSG00000270316, ENSG00000270330, ENSG00000270332, ENSG00000270344, ENSG00000270412, ENSG00000270419, ENSG00000270504, ENSG00000270507, ENSG00000270549, ENSG00000270604, ENSG00000270607,
ENSG00000270673, ENSG00000270761, ENSG00000270775, ENSG00000270778, ENSG00000270876, ENSG00000271040, ENSG00000271049, ENSG00000271099, ENSG00000271109, ENSG00000271119, ENSG00000271200, ENSG00000271284, ENSG00000271335, ENSG00000271380, ENSG00000271443, ENSG00000271474, ENSG00000271538, ENSG00000271573, ENSG00000271576, ENSG00000271616, ENSG00000271707, ENSG00000271714, ENSG00000271741, ENSG00000271784, ENSG00000271855,
ENSG00000271888, ENSG00000271938, ENSG00000271991, ENSG00000272057, ENSG00000272081, ENSG00000272086, ENSG00000272104, ENSG00000272139, ENSG00000272145, ENSG00000272146, ENSG00000272162, ENSG00000272172, ENSG00000272192, ENSG00000272195, ENSG00000272205, ENSG00000272273, ENSG00000272277, ENSG00000272297, ENSG00000272384, ENSG00000272438, ENSG00000272459, ENSG00000272502, ENSG00000272523, ENSG00000272524, ENSG00000272556,
ENSG00000272562, ENSG00000272617, ENSG00000272645, ENSG00000272647, ENSG00000272657, ENSG00000272663, ENSG00000272677, ENSG00000272710, ENSG00000272721, ENSG00000272741, ENSG00000272752, ENSG00000272762, ENSG00000272772, ENSG00000272822, ENSG00000272853, ENSG00000272869, ENSG00000272888, ENSG00000272894, ENSG00000272896, ENSG00000272916, ENSG00000272921, ENSG00000272931, ENSG00000272933, ENSG00000272969, ENSG00000272980,
ENSG00000272994, ENSG00000273004, ENSG00000273015, ENSG00000273025, ENSG00000273047, ENSG00000273049, ENSG00000273062, ENSG00000273084, ENSG00000273106, ENSG00000273129, ENSG00000273154, ENSG00000273155, ENSG00000273179, ENSG00000273184, ENSG00000273189, ENSG00000273217, ENSG00000273249, ENSG00000273269, ENSG00000273270, ENSG00000273299, ENSG00000273340, ENSG00000273341, ENSG00000273345, ENSG00000273432, ENSG00000273472,
ENSG00000273571, ENSG00000273596, ENSG00000273654, ENSG00000273674, ENSG00000273677, ENSG00000273734, ENSG00000273767, ENSG00000273961, ENSG00000273998, ENSG00000274086, ENSG00000274173, ENSG00000274259, ENSG00000274322, ENSG00000274356, ENSG00000274396, ENSG00000274430, ENSG00000274562, ENSG00000274605, ENSG00000274760, ENSG00000274798, ENSG00000274864, ENSG00000274874, ENSG00000274915, ENSG00000274922, ENSG00000275038,
ENSG00000275198, ENSG00000275294, ENSG00000275406, ENSG00000275468, ENSG00000275559, ENSG00000275613, ENSG00000275630, ENSG00000275634, ENSG00000275645, ENSG00000275646, ENSG00000275674, ENSG00000275693, ENSG00000275944, ENSG00000275948, ENSG00000276087, ENSG00000276089, ENSG00000276116, ENSG00000276141, ENSG00000276185, ENSG00000276229, ENSG00000276386, ENSG00000276496, ENSG00000276538, ENSG00000276609, ENSG00000276722,
ENSG00000276784, ENSG00000276805, ENSG00000276859, ENSG00000276958, ENSG00000277041, ENSG00000277072, ENSG00000277108, ENSG00000277112, ENSG00000277142, ENSG00000277460, ENSG00000277502, ENSG00000277511, ENSG00000277524, ENSG00000277583, ENSG00000277602, ENSG00000277694, ENSG00000277809, ENSG00000277830, ENSG00000277867, ENSG00000277922, ENSG00000278013, ENSG00000278050, ENSG00000278130, ENSG00000278144, ENSG00000278334,
ENSG00000278404, ENSG00000278822, ENSG00000278922, ENSG00000278934, ENSG00000278953, ENSG00000278966, ENSG00000278982, ENSG00000278999, ENSG00000279048, ENSG00000279075, ENSG00000279086, ENSG00000279114, ENSG00000279140, ENSG00000279161, ENSG00000279212, ENSG00000279259, ENSG00000279306, ENSG00000279329, ENSG00000279369, ENSG00000279393, ENSG00000279407, ENSG00000279422, ENSG00000279446, ENSG00000279453, ENSG00000279488,
ENSG00000279491, ENSG00000279539, ENSG00000279584, ENSG00000279601, ENSG00000279605, ENSG00000279609, ENSG00000279613, ENSG00000279631, ENSG00000279635, ENSG00000279663, ENSG00000279673, ENSG00000279689, ENSG00000279708, ENSG00000279742, ENSG00000279753, ENSG00000279781, ENSG00000279799, ENSG00000279809, ENSG00000279827, ENSG00000279840, ENSG00000279859, ENSG00000279865, ENSG00000279879, ENSG00000279886, ENSG00000279901
